Organism: Homo sapiens
Source: Probes & Drugs

Targets (7):
- APH1A (aph-1A gamma-secretase subunit): cellular pActivity 6.88
- APH1B (aph-1B gamma-secretase subunit): cellular pActivity 6.88
- NCSTN (nicastrin): cellular pActivity 6.88
- PSEN1 (presenilin 1): cellular pActivity 6.88
- PSEN2 (presenilin 2): cellular pActivity 6.88
- PSENEN (presenilin enhancer, gamma-secretase subunit): cellular pActivity 6.88
- SPPL2A (signal peptide peptidase like 2A): cellular pActivity 8.22

Compound: PD069426
